DMRTB1 (DMRT like family B with proline rich C-terminal 1)
Homo sapiens, ChEA3 tissue library, fibroblast

Content: genes co-expressed with the factor in samples of this tissue

Co-expressed genes (300):
PGLYRP2, SLC29A4P1, AC115115.4, AC110754.3, IGKV3OR22-2, RP11-51E20.1, DUTP4, CENPUP2, CBX1P5, RP11-558F24.2, OR4K5, GOLGA2P6, IRGC, CST8, RP5-964H19.2, AKR1C8, MEP1AP4, RPL23AP22, KLF8P1, FCGR3B, KYNUP3, BOD1L2, RPL6P21, SLC25A5P9, EPO,
ABHD17AP6, SBK3, AF165138.7, ICOS, PAX2, LMX1A, ZNF705D, HDC, PGAM1P11, AC140725.8, MPO, RP11-959F10.5, SFTPC, RTEL1P1, RP11-527L4.9, TECTB, RP11-69H7.2, LCE1B, PRR9, SPRR2E, VWA5B2, AC006987.6, FAM197Y9, ADAM20P1, RP1-131F15.2,
GPT, RP11-5A19.5, AC092638.2, ENTPD8, RPL37AP1, RPL29P2, GFRA3, RPS6P21, RP11-638L3.4, CACNG3, NUTM2G, ACTG1P16, AC013470.8, GOLGA8S, TMEM238, KLF15, MTND5P28, CHRNA4, SHISA6, ERLIN2, RP1, RP11-766F14.2, IL10RA, XIRP2, SPINK13,
CRB1, AICDA, NPM2, OR7E148P, GAN, ANKRD20A7P, MNX1, SSX5, KLHDC7B, UCN3, CARMIL3, RP11-329N22.2, GAD2, RP5-928E24.4, CDHR2, CDK4P1, NRBF2P4, GDF7, SLC12A5, FAM181B, LMOD2, SRRM3, MAFA, RBMY2FP, CLDN3,
PRR29, LRRC63, IFNL3P1, ZNF688, NTNG2, PSD4, C17orf107, TSPAN32, ADCYAP1R1, MST1L, TTLL9, CYP4A11, AC004019.10, TMEM163, NDE1P2, RP11-350E12.5, ZSWIM5, CYP3A4, OR8B5P, IPO8P1, FAM110D, FAM135B, STAR, PPIAP19, WSCD2,
RIPPLY3, USH1C, ADPRHL1, RPS26P47, RBBP8P1, KCNK10, TBR1, EMCN, ASGR1, LCNL1, APOA2, FOXI2, KRTAP4-16, IRF4, SH2B2, ARK2C, KLRK1, RP11-12A20.7, RASA4B, ADAMTS18, SLITRK3, MIR9-1HG, RP1-296G17.3, ADRB1, JAKMIP2,
CD180, CTD-3214H19.4, SHISA9, CSPG5, NOVA1, SLC38A3, TRMT9B, ERBB4, SLITRK2, CICP27, ICA1, MOBP, ATP2B2, PPP2R2C, TG, AFF2, ANKRD34A, MAS1, ATP8A2, FOXB1, CFHR3, CCDC170, CCDC78, GRIA4, CSRP3,
RAB3C, CLEC17A, ANO5, RND1, CTD-2062F14.2, ZNF285, TFCP2L1, NDRG2, AGBL2, LILRA5, PCBD2, PROSER3, KB-1980E6.2, ACKR2, KNG1, CH507-42P11.1, AP1S3, PCK1, SLC5A5, SERPINE3, DGAT2, AC079753.4, AFMID, HOXD1, TMPRSS11B,
MSX1, CNKSR1, RBP7, DNAJB5P1, CCDC192, POM121L9P, GJA1P1, CTU1, SCLY, PROCA1, RUNDC3B, RP11-252A24.2, AC002429.5, TMEM41A, UBE3D, WBP11P1, ONECUT2, DCDC2, FAM180B, FAM174B, DOK2, ETV3, NPFFR1, AC074141.3, BCRP2,
DLG2, PPIAL4G, HMCN2, FAR2P1, TLCD2, SKIDA1, HS3ST3B1, SPMIP5, RP11-350G24.2, PCYT1B, ADCY5, SACK1H, PPP1R9A, ALK, HNF1B, TCEANC, HS3ST4, AC069368.3, AC007040.11, CNGA1, GARNL3, SHC1P2, KRT6C, ABCC13, TEDDM1,
IPO5P1, OPRK1, FIS1, CDH4, SYK, KDM3B, AC008686.1, RP11-333E13.4, PAK5, PAX6, ABC7-42418200C9.1, KCNJ16, PEAK3, ABCD2, DAPK2, CRX, SLC16A10, ALG14, FUT2, SYT12, TEX2, PPIE, CEACAM5, SLC6A20, KDM8,
NOVA2, AC004386.4, CORIN, DLX3, NOL4, GSTO2, C10orf95, RP11-628J14.1, C6orf132, KHDRBS2, LGI1, RIMS3, RETREG1, TNIP3, ARMC2, ALOX12P2, BEGAIN, SRARP, IQCN, TNFRSF11A, BCL10, CELF5, BPI, DSTNP1, AQR
